# cytokine receptor binding

Organism: Homo sapiens
Source: Harmonizome dataset GO Molecular Function Annotations 2015
Set type: molecular function

Interacting selectively and non-covalently with a cytokine receptor. (Gene Ontology, GO_0005126)

Genes (246):
TNFSF15, IL12A, GDF10, ECM1, XCL1, TRAF2, JAK2, SNX25, TIMM50, TNF, MYD88, TNFSF14, MIF, GDF2, CCL19, TLR5, IL17F, CXCL8, PIDD1, ITCH, SMAD3, CCRL2, EDA, IL5, IL21,
TRADD, IL7, BDNF, CXCL13, IL2, CXCL1, PLCG1, LIFR, IL13, TGFB2, LRG1, ADAM17, PF4V1, SHC1, SMURF2, IL25, IFNE, CCL15, IFNK, TNFSF13B, EBI3, CLCF1, OSM, TNFSF9, PF4,
BID, CTF1, IL6R, GDF3, IL4, FKBP1A, IL23R, IFNA4, SMAD6, IFNA2, CCL3, IL27, CCL11, GDF15, IFNA7, PXDN, FADD, IL22, NTRK1, CXCL12, FRS2, IFNA14, IL38, GDF6, TLR9,
CCL20, FASLG, S100A14, IL37, TGFBRAP1, BMP10, MSTN, CCL22, CCL17, INHBB, SMAD7, IFNA21, HSD17B7, JAK1, CSF3, CCL28, CCL25, GH1, CXCL2, TMBIM1, ITGA5, CCL27, CCL24, TNFSF11, CASP8,
CCL21, IFNA5, CKLF, PPBP, CCL8, CRLF1, IL9, IL15, TGFBR3, IL10, FEM1B, TRAF1, SOCS2, SIVA1, SPRED2, IL11, IL3, CXCL11, INHBC, TRAF4, BMP8A, IFNA16, IFNA6, CCL1, BMP8B,
STAT3, NGF, PIK3R1, CCR2, VEGFA, INHBA, GREM1, VEGFD, BAMBI, IL1B, GATA3, CD70, GDF9, IL36B, SMAD2, GDF7, RIPK1, ENG, IFNA10, BMP6, ERAP1, TGFB3, CCL26, IFNB1, IL36A,
IFNA17, CXCL3, CCL5, IL12RB1, TNFSF18, GDF11, CASP8AP2, USP15, CX3CL1, TRAF6, RNF41, CXCL10, BEX3, IL1A, IL34, AMH, GDF5, CXCL9, TFF2, CNTF, IL36RN, YARS1, CXCL5, CXCL6, CSF1,
TGFBR1, CCL13, TRIM37, BABAM2, TGFB1, BMP3, CCL2, LEFTY1, STAT1, BMP2, BMP7, TOLLIP, CD40LG, IRAK4, LIF, LTA, IL1RN, CCL14, CNIH4, BMP4, GDF1, IL6, TNFSF13, TYK2, CFLAR,
TNFSF8, IFNW1, CCL7, CCL16, PDCL3, IFNA8, LEFTY2, SDCBP, IL20, CXCL16, PRL, VEGFC, NTF4, INHBE, TGFBR2, XCL2, TNFSF4, BMP5, NODAL, CCL18, DAB2IP, IFNG, CSF2, SPRED1, KITLG,
TRAF3, C5, TRIP6, IL12B, IL23A, IL6ST, IL36G, LTB, EPO, IFNL1, BMP15, MADD, ITGB3, IRAK1, NTF3, GRB2, INHA, CCL23, CXCL14, TNFSF10, TRAP1

Link: http://amigo.geneontology.org/amigo/term/GO:0005126
